transcription factor TFIID complex (GO:0005669)
Homo sapiens, miEAA, GO Annotations indirect mature

microRNAs (509):
hsa-miR-96-3p, hsa-miR-940, hsa-miR-603, hsa-miR-124-3p, hsa-miR-6838-3p, hsa-miR-195-5p, hsa-miR-4757-5p, hsa-miR-6866-3p, hsa-miR-548i, hsa-miR-3677-5p, hsa-miR-4309, hsa-miR-3189-5p, hsa-miR-5698, hsa-miR-100-3p, hsa-miR-1285-5p, hsa-miR-6792-5p, hsa-miR-1260a, hsa-miR-4469, hsa-miR-7-5p, hsa-let-7c-5p, hsa-miR-3926, hsa-miR-20b-5p, hsa-miR-4747-5p, hsa-miR-4430, hsa-miR-8081,
hsa-miR-583, hsa-miR-526a-5p, hsa-miR-6783-5p, hsa-miR-5590-3p, hsa-miR-3130-5p, hsa-miR-6842-3p, hsa-miR-4760-3p, hsa-miR-6778-3p, hsa-miR-548ah-3p, hsa-miR-1206, hsa-miR-5692c, hsa-miR-3943, hsa-let-7f-5p, hsa-miR-367-3p, hsa-miR-3620-5p, hsa-miR-6838-5p, hsa-miR-551b-5p, hsa-miR-6880-5p, hsa-miR-548v, hsa-miR-3675-3p, hsa-miR-7114-5p, hsa-miR-383-5p, hsa-miR-877-5p, hsa-miR-1587, hsa-miR-5787,
hsa-miR-4493, hsa-miR-520d-3p, hsa-miR-3658, hsa-miR-579-3p, hsa-miR-7515, hsa-miR-5189-3p, hsa-miR-664a-3p, hsa-miR-4307, hsa-miR-4465, hsa-miR-26b-5p, hsa-miR-5680, hsa-miR-8055, hsa-miR-877-3p, hsa-miR-4726-5p, hsa-miR-518f-5p, hsa-miR-4662a-5p, hsa-miR-190a-3p, hsa-miR-4522, hsa-miR-340-5p, hsa-miR-770-5p, hsa-miR-484, hsa-miR-17-5p, hsa-miR-3178, hsa-miR-5699-5p, hsa-miR-4294,
hsa-miR-4742-3p, hsa-miR-6715b-3p, hsa-miR-194-3p, hsa-miR-4495, hsa-miR-512-3p, hsa-miR-6720-5p, hsa-miR-377-5p, hsa-miR-4252, hsa-miR-4325, hsa-miR-374b-5p, hsa-miR-526b-3p, hsa-miR-500a-3p, hsa-miR-548l, hsa-miR-411-5p, hsa-miR-181b-5p, hsa-miR-6516-5p, hsa-miR-767-5p, hsa-miR-548av-5p, hsa-miR-4432, hsa-miR-361-5p, hsa-miR-671-5p, hsa-miR-4642, hsa-miR-6504-3p, hsa-miR-4324, hsa-miR-8067,
hsa-miR-4484, hsa-miR-4780, hsa-miR-16-5p, hsa-miR-188-5p, hsa-miR-4684-5p, hsa-miR-548k, hsa-miR-3688-3p, hsa-miR-4271, hsa-miR-3135b, hsa-miR-193b-3p, hsa-miR-6808-5p, hsa-miR-5004-5p, hsa-miR-106a-5p, hsa-miR-143-5p, hsa-miR-548at-5p, hsa-miR-143-3p, hsa-miR-3202, hsa-miR-5584-5p, hsa-miR-8061, hsa-miR-517-5p, hsa-miR-548ap-5p, hsa-miR-548ar-5p, hsa-miR-8052, hsa-miR-4758-3p, hsa-miR-30a-5p,
hsa-miR-221-3p, hsa-miR-548ap-3p, hsa-miR-5693, hsa-miR-1289, hsa-miR-4640-5p, hsa-miR-3190-5p, hsa-miR-4668-5p, hsa-miR-6828-5p, hsa-miR-299-3p, hsa-miR-3160-3p, hsa-miR-520g-3p, hsa-miR-663b, hsa-miR-6800-5p, hsa-miR-26a-5p, hsa-miR-520c-3p, hsa-miR-5694, hsa-miR-1910-3p, hsa-miR-93-5p, hsa-miR-3198, hsa-miR-136-3p, hsa-miR-192-5p, hsa-miR-7705, hsa-miR-659-3p, hsa-miR-6811-3p, hsa-miR-4486,
hsa-miR-518e-5p, hsa-miR-181b-2-3p, hsa-miR-4434, hsa-miR-95-5p, hsa-miR-214-5p, hsa-miR-520c-5p, hsa-miR-548j-5p, hsa-miR-6797-3p, hsa-miR-3609, hsa-miR-30c-5p, hsa-miR-363-3p, hsa-miR-137-3p, hsa-miR-4653-5p, hsa-miR-6514-5p, hsa-miR-4793-3p, hsa-miR-4480, hsa-miR-6512-3p, hsa-miR-505-3p, hsa-miR-762, hsa-miR-3910, hsa-miR-186-3p, hsa-miR-5093, hsa-miR-30e-5p, hsa-miR-6889-5p, hsa-miR-6884-5p,
hsa-miR-6758-5p, hsa-miR-6124, hsa-miR-6844, hsa-miR-218-5p, hsa-miR-548g-3p, hsa-miR-765, hsa-miR-548ae-3p, hsa-miR-4491, hsa-miR-5196-5p, hsa-miR-1226-3p, hsa-miR-302b-3p, hsa-miR-203b-3p, hsa-miR-506-3p, hsa-miR-107, hsa-let-7b-5p, hsa-miR-660-3p, hsa-miR-4741, hsa-miR-4675, hsa-miR-19a-3p, hsa-miR-211-3p, hsa-miR-548t-3p, hsa-miR-548au-5p, hsa-miR-383-3p, hsa-miR-205-5p, hsa-miR-4492,
hsa-miR-6791-3p, hsa-miR-548ay-3p, hsa-miR-4441, hsa-miR-335-5p, hsa-miR-4482-5p, hsa-miR-5703, hsa-miR-4524a-3p, hsa-miR-5001-5p, hsa-miR-6849-3p, hsa-miR-4279, hsa-miR-4728-3p, hsa-miR-548am-3p, hsa-miR-5692b, hsa-miR-302a-3p, hsa-miR-520a-3p, hsa-miR-548aa, hsa-miR-1260b, hsa-miR-4534, hsa-miR-92b-3p, hsa-miR-1197, hsa-miR-196a-3p, hsa-miR-495-5p, hsa-miR-6076, hsa-miR-558, hsa-miR-485-5p,
hsa-miR-6499-3p, hsa-miR-6869-5p, hsa-miR-5002-5p, hsa-miR-15a-5p, hsa-miR-32-5p, hsa-miR-6739-3p, hsa-miR-548aq-3p, hsa-miR-6089, hsa-miR-766-3p, hsa-miR-1178-5p, hsa-miR-24-3p, hsa-miR-98-5p, hsa-miR-122-3p, hsa-miR-5692a, hsa-miR-3714, hsa-miR-6077, hsa-miR-6754-5p, hsa-miR-4777-5p, hsa-miR-181a-5p, hsa-miR-520e-3p, hsa-miR-219b-3p, hsa-miR-373-3p, hsa-miR-6878-3p, hsa-miR-545-5p, hsa-miR-19b-3p,
hsa-miR-4498, hsa-miR-548ae-5p, hsa-miR-215-5p, hsa-miR-338-5p, hsa-miR-181b-3p, hsa-miR-548j-3p, hsa-miR-4524b-3p, hsa-miR-19b-1-5p, hsa-miR-375-3p, hsa-miR-106b-5p, hsa-miR-4727-3p, hsa-miR-615-3p, hsa-miR-1265, hsa-miR-5011-5p, hsa-miR-4770, hsa-miR-186-5p, hsa-miR-6829-3p, hsa-miR-6716-5p, hsa-miR-4656, hsa-miR-561-3p, hsa-miR-6878-5p, hsa-miR-4724-5p, hsa-miR-15b-5p, hsa-miR-424-5p, hsa-miR-6743-3p,
hsa-miR-4508, hsa-miR-921, hsa-miR-3148, hsa-miR-20a-5p, hsa-miR-365a-5p, hsa-miR-1827, hsa-miR-1283, hsa-miR-548o-5p, hsa-miR-324-3p, hsa-miR-200c-5p, hsa-miR-6853-3p, hsa-miR-6847-3p, hsa-miR-548ad-5p, hsa-miR-106a-3p, hsa-miR-522-5p, hsa-miR-6780b-5p, hsa-miR-4786-5p, hsa-miR-548w, hsa-miR-548aq-5p, hsa-miR-4763-5p, hsa-miR-4505, hsa-miR-153-5p, hsa-miR-651-3p, hsa-miR-5008-5p, hsa-miR-15b-3p,
hsa-miR-6833-5p, hsa-miR-548ay-5p, hsa-miR-1252-5p, hsa-miR-4645-5p, hsa-miR-6777-5p, hsa-miR-8082, hsa-miR-548y, hsa-miR-548c-3p, hsa-miR-3924, hsa-miR-30b-5p, hsa-miR-3977, hsa-miR-519c-5p, hsa-miR-491-5p, hsa-miR-3199, hsa-miR-4694-3p, hsa-miR-548ak, hsa-miR-6511a-5p, hsa-miR-520h, hsa-miR-504-3p, hsa-miR-623, hsa-miR-6761-5p, hsa-miR-7703, hsa-miR-4460, hsa-miR-619-5p, hsa-miR-548ah-5p,
hsa-miR-3689d, hsa-miR-7151-3p, hsa-miR-1277-5p, hsa-miR-6832-5p, hsa-miR-197-3p, hsa-miR-665, hsa-miR-4287, hsa-miR-5579-5p, hsa-miR-7154-3p, hsa-miR-3664-5p, hsa-miR-5683, hsa-miR-6507-5p, hsa-miR-5589-5p, hsa-miR-6814-5p, hsa-miR-302c-3p, hsa-miR-548at-3p, hsa-miR-199b-5p, hsa-miR-96-5p, hsa-miR-4685-3p, hsa-miR-150-5p, hsa-miR-4420, hsa-miR-6165, hsa-miR-548an, hsa-miR-8485, hsa-miR-4531,
hsa-miR-2052, hsa-miR-6500-3p, hsa-miR-6893-5p, hsa-miR-4270, hsa-miR-5697, hsa-miR-548av-3p, hsa-miR-494-3p, hsa-miR-5689, hsa-miR-518d-5p, hsa-miR-302d-3p, hsa-miR-1276, hsa-miR-548bb-5p, hsa-miR-6807-5p, hsa-miR-3682-3p, hsa-miR-4696, hsa-miR-298, hsa-miR-4695-3p, hsa-miR-6771-3p, hsa-miR-6760-5p, hsa-miR-7162-3p, hsa-miR-6892-3p, hsa-miR-4708-5p, hsa-miR-6501-3p, hsa-miR-548as-3p, hsa-miR-6867-3p,
hsa-miR-8080, hsa-miR-1200, hsa-miR-4803, hsa-miR-6727-3p, hsa-miR-6744-3p, hsa-miR-1272, hsa-miR-523-5p, hsa-miR-548aj-3p, hsa-miR-155-5p, hsa-miR-30d-5p, hsa-miR-6079, hsa-miR-519d-3p, hsa-miR-3613-3p, hsa-miR-19a-5p, hsa-miR-6851-5p, hsa-miR-4311, hsa-miR-8060, hsa-miR-508-5p, hsa-miR-342-3p, hsa-miR-4438, hsa-miR-6747-3p, hsa-miR-650, hsa-miR-7158-3p, hsa-miR-365b-5p, hsa-miR-548s,
hsa-miR-4657, hsa-miR-889-3p, hsa-miR-6768-3p, hsa-miR-550a-3p, hsa-miR-3612, hsa-miR-3190-3p, hsa-miR-4731-5p, hsa-miR-4673, hsa-miR-122-5p, hsa-miR-548e-5p, hsa-miR-6508-5p, hsa-miR-302f, hsa-miR-19b-2-5p, hsa-miR-519a-5p, hsa-miR-101-3p, hsa-miR-6134, hsa-miR-1180-3p, hsa-miR-5702, hsa-miR-548b-5p, hsa-miR-4786-3p, hsa-miR-4284, hsa-miR-455-3p, hsa-miR-1297, hsa-miR-33a-5p, hsa-miR-92a-3p,
hsa-miR-4318, hsa-miR-7113-3p, hsa-miR-103a-3p, hsa-miR-29c-5p, hsa-miR-31-5p, hsa-miR-6829-5p, hsa-miR-3174, hsa-miR-4725-3p, hsa-miR-507, hsa-miR-5684, hsa-miR-519b-5p, hsa-miR-548am-5p, hsa-miR-8054, hsa-miR-451b, hsa-miR-4776-3p, hsa-miR-664b-3p, hsa-miR-139-5p, hsa-miR-586, hsa-miR-6759-3p, hsa-miR-548a-5p, hsa-miR-6856-5p, hsa-miR-4422, hsa-miR-3135a, hsa-miR-1976, hsa-miR-4293,
hsa-miR-642a-5p, hsa-miR-4487, hsa-miR-6088, hsa-miR-548c-5p, hsa-miR-142-5p, hsa-miR-4649-3p, hsa-miR-6507-3p, hsa-miR-548x-3p, hsa-miR-497-5p, hsa-miR-559, hsa-miR-544b, hsa-miR-7847-3p, hsa-miR-92a-1-5p, hsa-miR-596, hsa-miR-21-5p, hsa-miR-219a-1-3p, hsa-miR-562, hsa-miR-4537, hsa-miR-548h-5p, hsa-miR-1224-3p, hsa-miR-4445-5p, hsa-miR-423-5p, hsa-miR-4755-3p, hsa-miR-1247-3p, hsa-miR-548d-5p,
hsa-miR-372-3p, hsa-miR-1250-3p, hsa-miR-557, hsa-miR-6780b-3p, hsa-miR-4760-5p, hsa-let-7a-5p, hsa-miR-647, hsa-miR-192-3p, hsa-miR-410-3p, hsa-miR-6506-5p, hsa-miR-5589-3p, hsa-miR-421, hsa-miR-3652, hsa-miR-7977, hsa-miR-302e, hsa-miR-548ab, hsa-miR-6086, hsa-miR-4716-5p, hsa-miR-766-5p, hsa-miR-5089-5p, hsa-miR-144-3p, hsa-miR-6823-5p, hsa-miR-6508-3p, hsa-miR-378a-5p, hsa-miR-25-3p,
hsa-miR-5696, hsa-miR-2276-5p, hsa-miR-4722-3p, hsa-miR-520b-3p, hsa-miR-4516, hsa-miR-6514-3p, hsa-miR-548as-5p, hsa-miR-129-5p, hsa-miR-3921
